Transcription factor: ZNF358 (zinc finger protein 358)
Species: Homo sapiens
Database: ChEA3 tissue library, colon
Content: genes co-expressed with the factor in samples of this tissue

Co-expressed genes (300):
VEGFB, MOB2, ZNF219, ALKBH7, BTBD2, SORBS3, DDAH2, CDIPT, PIGQ, RFNG, VPS28, CD151, TMEM115, SNX21, SLC66A2, NUCB1, HACL2, PIP5K1C, INAFM1, THRA, BCAR1, FBXW5, TLE2, FBXW4, FBXL15,
VPS51, MXD4, IL17RC, STK25, ZNF768, GAS6, SDF4, WIZ, RTL8C, NR1H2, MPND, RAB11FIP3, UCK1, ZNF524, MARVELD1, SDC3, HYI, CD99L2, NFKBIL1, PACS2, FASTK, SHC2, DTX3, MAF1, LRRC75B,
IGFBP4, FLOT1, NDUFB7, TMEM129, NDN, PLPP7, MEGF8, ZBTB22, CRAT, DVL3, KLHDC3, CRELD1, EDF1, ACADS, FAM234A, KCTD17, TESK1, GTPBP6, PPP1R37, MAP2K2, RUSF1, ADD1, TGFB1I1, EBF4, PGLS,
TMEM94, CENPB, SLC25A6, PALM, FZR1, RHOT2, KLHDC8B, TNS2, FHIP2B, ECI1, SELENOO, SLC39A13, NOP53, HIGD2A, STK11, DMPK, SHARPIN, TEAD3, TSC2, CDC42EP5, TSR3, NHERF2, ZFTRAF1, RNH1, INPPL1,
MTSS2, RAB40C, LZTR1, ZNF444, NACAD, PRKCSH, MYO1C, WDR13, ZNF513, LIMS2, ZNF362, ARL6IP4, AP2A2, MLLT1, PGAP6, SRF, SLC33A2, LAMTOR4, MAP3K11, SCMH1, MRPL54, ZNF703, MBD3, PLEKHM2, PFKL,
LTBP4, RING1, NBL1, MAN1B1, DUSP8, NFATC4, RABL6, FAM50A, ARF5, PLD3, GPAA1, GUSB, TMEM259, MPG, NPDC1, ENKD1, SNX33, BOK, DAPK3, DCHS1, LAMB2, TMEM250, WASH7P, RXRB, TMEM44,
ACP2, ACTR1A, MAN2C1, ARHGEF17, SYNPO, RETREG2, PHETA1, TMEM109, PGAP3, UBXN6, ATN1, FOXP4, PRADC1, SSBP3, PXDC1, CNOT12, VPS37C, RPL3P4, NOXA1, TMED1, PRR14, MAP3K10, EVI5L, BMP1, TLE1,
KANK3, LDLRAD2, ACAP3, NPEPL1, ZNF853, USF2, AEBP1, KIAA2013, CD99, MAGED2, PTOV1, EFCC1, TEAD2, SRPX, TSPAN18, FBXL7, EMILIN1, SAT2, CYB5R3, PITPNM2, CLDN5, YJU2B, SCRN2, TLE5, SLC38A10,
SOD3, REXO1, ATG9A, HOXD9, CPNE2, CTD-2192J16.22, RBM10, PPP1R12C, PPP2R1A, CTIF, NME3, NAXD, COMTD1, RNPEPL1, CIRBP, FAM171A1, BAG6, TPRG1L, AMN, PCDHGC3, BAX, LRP5, MAPK3, ATOH8, MTCH1,
IPO13, ABL1, CRTAP, TMEM219, TEX264, RAB1B, DAB2IP, SH3GL1, CDC42EP4, PSKH1, ARL2, CSNK1E, MIB2, CBX7, QTRT1, RUSC2, ECE1, POFUT2, POMT1, PNKD, SCAND1, PPP2R5B, DLG4, GAS2L1, SIX5,
BAP1, PNPLA6, CIMAP1D, CAMTA2, PRIMA1, HEBP1, TADA3, NECAB3, LRIG1, FBRS, NR2F6, PHF1, AC104534.3, SLC39A5, A4GALT, RCN3, COQ8A, HOMER3, OBSL1, GNAO1, MYL9, CCHCR1, SLC25A23, MSRB2, RHOB,
PCED1A, NISCH, APBB1, TRIR, LTBP3, YIPF3, GGT7, SOX18, DMAP1, DOCK6, KCNH2, ESRRA, LMAN2, CACFD1, ARHGDIA, NELFB, GNB2, URAD, IHH, ARFGAP1, D2HGDH, RBPMS2, CIC, RALY, PPP6R2
